Gene list: Abnormal Cecum Morphology (MP:0000494)
Species: Mus musculus
Database: Enrichr library KOMP2 Mouse Phenotypes 2022
Set type: genes associated with a phenotype
Resource: https://www.mousephenotype.org/

Genes (32):
Afdn, Ap2s1, Aspscr1, C1qtnf1, Camkv, Cartpt, Casp2, Chsy1, Cnr2, Cpne7, Crbn, Efemp1, Eppin, Evc2, Fads6, Gopc, Ica1, Kbtbd12, Man2a1, Mgst2, Mllt10, Nfil3, Ptgs1, Sema6c, Shfl,
Slc29a3, Slc49a4, Srpk3, Tlr4, Tmcc2, Tmem248, Wnt10b
